# AICA-ribosiduria

Organism: Homo sapiens
Source: GenCC gene-disease validity submissions

Genes (1):
- ATIC (5-aminoimidazole-4-carboxamide ribonucleotide formyltransferase/IMP cyclohydrolase): strong (autosomal recessive, Labcorp Genetics (formerly Invitae)) PMID:15114530 PMID:31028847; supportive (autosomal recessive, Orphanet) PMID:15114530; definitive (autosomal recessive, G2P) PMID:15114530; strong (autosomal recessive, PanelApp Australia) PMID:15114530 PMID:32557644

Identifier: MONDO:0012099
